Organism: Homo sapiens
Source: Enrichr library UK Biobank GWAS v1 (part 2 of 2)
Set type: genes mapped to variants associated with a trait
Resource: https://www.ukbiobank.ac.uk/tag/gwas/

Genes, continued:
CDC14B, GABRB1, PLVAP, RAB2A, BRAF, POU3F3, ARHGAP22, LINC02871, UPRT, AKAP1, SLC9C2, CDK10, ZNF347, BANK1, ALG10, FBXO33, CDCP1, NFIC, FSHB, HOXA1, ENDOD1, KRTAP23-1, STOX2, SCAMP1, OR4C13,
SLCO3A1, ADAMTS20, PZP, NCF2, ABCA1, FRG1BP, FBXL7, GPALPP1, CD200, XKR4, LINC02915, ADGRE3, TMEM74, RNF144A, WAPL, OR2S2, STXBP6, GALNT10, MTUS1, EAPP, EXOC6B, RGPD6, FUT9, BCL2, PRKCA,
S100A7, SH3PXD2B, ZNF804B, CDH7, PHEX, SLC38A1, TANK, SYNJ2, GIPR, LEMD3, ARL5B, DUSP10, JDP2, FAM111B, UBR1, TESPA1, FGFR2, C8orf48, GABRB2, FERMT2, OR10G3, NSUN7, VWC2L, FN1, SLC44A5,
UTRN, ANKRD34C, ZNF423, AMMECR1L, RCC2, ATXN7L1, ATXN10, RSPO3, HIF3A, RELN, ATG4A, TGM6, DDX10, PKD1L1, CA10, C2CD4B, MROH9, ATP10A, SASH1, ALDH1A3, TCF21, QTMAN, HNRNPM, AFAP1, LINC03122,
HEPH, STXBP5L, YAP1, ELOVL5, JUN, PREX2, ARHGAP24, AVPR1A, TSPAN9, PRR23E, MREG, WDR59, EPHX1, ATG16L2, KHDRBS1, AIF1, CAPRIN1, SOX2, CNTN5, STAM2, ZCCHC7, FAR1, RHOBTB3, HVCN1, TNR,
ADCK1, RPGR, GPC6, FHL1, TASP1, RRAGC, SMIM30, UBLCP1, FAM120B, S1PR3, HAT1, SPRED2, FLT4, MAGED1, CHD6, CEP250, LINC01098, NPTX2, CHST5, RFX7, MCHR2, NUDT9, GOLGA4, ZNF585B, SMCO4,
CEACAM8, SFRP1, SERPINI1, HACE1, CNN2, CCL1, ENTREP1, MACC1, CETN3, FNBP1L, IQCH, CYP2B6, PCDHGC3, DNAJA1, SYT17, UBE2R2, BANP, JADE1, MYPN, KHDRBS2, SESTD1, RP1L1, VPS13C, DNM3, SHISA2,
PARP14, HES1, SNX8, KIF3C, CLEC12A, FAM91A1, DLGAP4, EREG, ADRA1A, STEAP1B, STAU2, FAM20C, MSI2, FNBP4, PRSS23, AGR3, DPYD, LGALSL, MAGI2, IGF1R, CHMP2B, SLC35D1, LYZL4, TTC22, LCA5,
PPP2R5E, CORO1C, GUCY1A2, TENM2, ZMYND11, MAPKAP1, MXI1, BASP1, NTPCR, ELP3, ABCA4, ANXA11, RCHY1, MRE11, METTL4, DEPDC1, MB, HK1, FAM133A, KRTAP19-8, SPAG16, FAM53A, LINGO1, LYZL1, PATJ,
TPGS2, DNAJB8, CFAP298, AMER1, EXT1, DSCC1, SYCP1, INO80D, NEUROD6, COMMD4, SLC39A3, ACO1, CACNA1C, FAM193B, EHBP1, HTR1B, RAPGEF5, SPATA8, NIN, BARD1, RCAN2, MICU1, PTPN1, MTHFS, ARHGAP11B,
RALGAPA2, GLB1L3, CRADD, PDGFD, FAT2, GPR141, PIRT, UQCRFS1, TLR4, RAB10, C12orf42, PDE3A, PPT1, LRRN1, MGAT5B, ZNF106, RARA, SIVA1, PTCHD1, PKNOX2, COA1, TRAK2, BCL11A, STOX1, HSP90AA1,
HTR7, CTPS2, ZIC4, NDST3, WDR62, RAB3GAP2, TMEM207, NR2F1, RRM2, SULF2, HAPSTR1, GPNMB, KIAA0087, KCNJ6, DYRK1A, TAS2R30, RPH3A, CDC42EP3, GPR45, ADAMTS9, B4GALT5, FAM241A, TOX, PLAC1, CNNM2,
FRRS1, PLPP3, DCLK1, STON1, CDON, P2RY10, CACNA1E, MIXL1, TLN2, PLEKHG4B, ETV7, BAZ2B, USP48, UBE2E1, REXO1L10P, FRY, TDRD3, EPHB2, C4orf33, MID1, ESRP1, SNTA1, H4C12, SNAP91, CCDC73,
UVRAG, IKBKE, JADE2, GPR35, CFAP58, GRB14, SLC33A1, PKLR, OSBP, GRM7, GASK1B, ACTR6, JARID2, TRIM49B, CACYBP, TAB3, SLC17A6, DBX1, PPP1R3A, NAA11, OR13F1, PXDN, IFT70A, C1orf21, APOBEC1,
MGARP, CCDC102B, AACS, ACYP2, IL33, ATAD5, MGST1, VWDE, TBC1D12, GLRX3, GKAP1, NCF4, PFKP, BNC2, BFSP1, TEAD2, OR51F1, GNG12, VSTM2A, CLINT1, EIF4E, SPAG17, MANBA, LYPLAL1, COP1,
FHIP1A, RASAL1, ATM, SORBS1, CNBD1, PRKAG2, LMOD3, DNAJC1, MLIP, MIA2, SDF2, TBR1, IL5RA, DLEU1, KLK5, AGAP1, CD53, SPATA7, CYP4F22, ATXN7L3B, NDFIP1, MMS22L, ANKEF1, DTL, MVB12B,
ADGRL2, TNPO1, SGK1, OR9K2, MEOX1, SPTBN4, ELAC2, PAX3, RHBDL3, CERT1, GALNT14, WBP2, F9, LRRC4C, MRPS22, ATP6V0E1, APBB2, TNKS, GLCE, LIPC, SPANXN4, CRTC3, POGK, CHST2, NEDD9,
MYH15, AGPS, CHD1L, DCAF10, TOM1L1, TFAM, DEXI, GABBR2, SPACA9, UBE2L3, ANTXR2, GMPR, TRIP13, MAGEC2, SQOR, GABRG2, SPCS3, FMN2, KLF12, MORN4, CARD6, BLTP1, ENPP2, OPCML, IPCEF1,
MARCHF5, CD70, ZNF774, AURKB, GBE1, CLSTN2, ME2, LRP3, FAM227A, KCTD19, FREM1, CACNB1, LIPI, LMX1A, ARK2C, TTC27, SORCS1, NPC1, LBR, TMEM229A, CNTN1, FKBP1A, ZNF207, PAK5, ST3GAL3,
TPGS1, POU3F2, ADCY9, PCDH17, PIK3R3, FOLH1, CACNA1D, CLXN, GRIK3, ZC3H12C, HEATR4, TAFA1, DET1, PTPN4, GPM6A, ANGPTL3, TLE1, STRIP2, IGSF10, ATP6V0E2, PDZRN3, CDH19, GRM6, THBS2, GNG3,
HIPK3, ABCA13, DCDC1, IFT54, FAM114A2, ZNF780A, ZNF83, GPD1, PLCL1, PLSCR2, HELZ, YTHDC2, HSF2, CCDC93, SPZ1, CENPC, RBBP6, AOPEP, WNT10B, PDIA4, IL20RB, SLC7A9, SDR39U1, PRSS58, DNAH7,
CAPZA3, WLS, VLDLR, USP6NL, ADIPOR2, ZNF676, TET1, SHCBP1, PLAGL1, BEST3, VHL, SUCNR1, VSTM2B, CCDC77, TSLP, EGFL6, BMP2, C10orf105, LIN52, WASL, KCNAB2, ZNF706, ECRG4, GRHL3, MEIS2,
NHS, ZFAND3, YIPF1, LINC02898, IRAK1BP1, LGALS3, VANGL2, FARS2, EYA2, ZNF99, CPEB1, F11, KRT77, JMJD1C, TPTE2, ACTL8, KRAS, NPAS3, SLC25A4, JAKMIP1, SLC9A2, NELL2, IL1RAPL1, SLC6A15, EPAS1,
LRRC8E, TMEM182, ZNF280C, PTPRG, NEK6, HSPA4, MPV17L, SIGIRR, TCEAL8, KIF4B, ANK3, LRIG1, MANEA, NPHP1, FYN, LARS2, NUDT3, CCDC91, RCN1, CLNK, DAP, MSR1, SERPINA1, SATB2, SYNCRIP,
CCDC54, EPSTI1, ZNF35, TGIF1, DPP9, MCOLN3, KAT6B, DNAAF4, IRX1, ESRRB, C9orf152, EXOC6, PTPN11, EVL, BICC1, GJB5, ABLIM3, TRIO, TPST1, TRPA1, NUCB2, PCNX1, KIN, ACTBL2, GABRG3,
TLE4, ITK, HIVEP1, ZNF443, TEC, UBE2NL, HERPUD2, M1AP, FAM169A, FTMT, COL24A1, MYCBP2, OR10J3, PPA2, HIP1, RAD51B, LNX1, DCHS2, SFMBT1, MED13L, C5orf63, NDN, CWC27, GJB1, CBLN2,
HDHD2, ZNF180, PRR5, SLC46A2, GRID2IP, C1GALT1C1, ABCA12, ASCL4, ETFA, GGCT, CAVIN4, ZNF827, UBL3, OBI1, SLC2A14, ZWINT, APOBEC4, ADRA1B, SPOCK3, ARHGEF10, PRMT6, ZBTB40, RRP7A, MRPS5, LRP1,
GALNT5, AUTS2, NLRP1, TPH2, TRIM69, SERGEF, PARP4, EHF, FZD8, ZCCHC18, PPP4R2, UCK2, DLX2, RBM19, DKK2, C16orf78, RBMS1, SAMD4A, BTBD3, HMGA2, LUZP2, ARIH1, CNOT4, OR3A1, TNFRSF10B,
ETS1, VIP, ZMAT4, CPLANE1, LINC01599, FAM187B, MICAL2, PHACTR3, DIAPH3, IL6R, CD96, ARHGAP42, GRAMD1B, SPECC1, DMRT1, TASL, ELAPOR2, HECW1, ZNF202, BUB3, SLC4A10, ABI1, GREM2, FGGY, RYBP,
TTI2, CAMKMT, AGTPBP1, AMOT, MPC1, CFAP90, XYLT1, TMPRSS11F, FGF19, RAD51D, NDUFA12, CLPB, WNT5A, DNAH6, LMO7, UNC79, SRPK2, SSBP2, ATXN1, VCX3A, ARHGEF26, OR2J2, B3GNT2, BARX2, GNL3L,
ERCC5, DENND6A, NAXE, SLC6A17, EEPD1, S1PR5, PROKR1, CDK8, PDE4C, ALG2, NMRK1, NWD2, PRKCB, SLC16A4, MMD, PALD1, MTRNR2L13, INSIG1, RASA2, RLN2, MLLT10, ST8SIA2, TMC3, DLGAP1, MED13,
OTP, PHF20L1, KITLG, SPAM1, PSG8, SYNJ2BP, HJURP, THSD4, CDC25C, MAP7, ZRANB3, ZNF462, WWOX, FRMPD3, UBR5, MYCN, KCNG4, ETV6, RBMX, PARD6G, CDH3, SFSWAP, C1orf116, GABRG1, DYSF,
ADCY8, ZNF354A, FBXO11, HPCAL1, CTNNA2, PSMA1, POMGNT2, KCNG1, ADAM10, KLHL29, SLC15A1, FAM167B, USP32, TFCP2L1, HEATR5A, FKBP5, ZNF608, UBE2I, CMC1, LIG4, PARP11, MAOA, CDH13, COQ8A, THADA,
LARP1, RAP1A, GUCY2F, PYDC2, USP31, FAM174A, HDAC8, EIF3E, MBOAT1, GDI2, LY9, BAZ2A, ZNF716, MATN1, TRIB2, SPNS3, MRPS6, ANKRD50, OLIG3, CDKN2C, MAPK8, CCDC68, CDKL4, U2SURP, SLC24A3,
TMEM14A, GPATCH8, QRFPR, TMCO5A, GKN1, CAPN11, DZIP1L, COL8A1, DNAJC5B, BNC1, ANKRD6, CDH9, SCAF8, JRKL, ADCY5, ADCY2, SNX13, FAM182B, BIK, XYLB, RCBTB2, XPO6, PRRC2C, CPNE8, CHST1,
GTF2H3, FAM167A-AS1, LCLAT1, ANTXRL, TSPAN14, NUPR2, LIPM, KCNK1, CHGB, MLN, MAMDC2, ANKRD12, B3GALT5, COMMD10, GLMN, PRR11, RTL1, DCAF13, ZIC5, GPR156, ZBBX, PLB1, SLC45A1, RTTN, DOCK11,
PDLIM5, HIGD1B, PKD1L2, CTSK, BLCAP, ATP11A, LPIN2, PCDH7, RAB7A, PUS10, SLC46A3, EEIG1, RGS17, GALNT7, MAP2K4, FAM9C, SNRPB2, ZNF98, NRXN1, USP10, HHIPL2, SYNDIG1, PDE8B, SAYSD1, DISP1,
CD207, CLEC16A, WDFY2, TPRXL, BZW1, TSLIG3A, GRK3, RAB11FIP2, APLP2, FAM114A1, EFEMP1, ADAM32, IZUMO3, TMEM161B, GTSCR1, GATB, VDR, RPS6KC1, CPLX2, LYPLA1, TUBA3C, ARMC2, FHIT, ADGRL4, NSFL1C,
TTC28, SEPTIN5, ZNF746, PGAP3, PTGER2, ZNF721, RPUSD2, MALT1, RAD51AP2, PON3, CTSV, ARMCX2, PGBD5, CAND1, CPQ, SANBR, DDRGK1, SEPTIN9, FGF1, ZDHHC21, LRRC43, DCAF7, CXCL14, OXSM, SYK,
BACE2, PAFAH1B1, SLCO4C1, FAM227B, CCL22, SEMA4D, PCCB, ANKRD17, ARHGAP6, CEP128, APPL2, PCDH9, RORB, IGFBP5, ATP6V1H, WDR25, KIAA1614, AKR1C8, ZNF439, TACSTD2, ST6GAL1, CNTNAP2, FAM167A, TOX2, RIT2,
UBQLN2, TCF7L2, PNPLA8, HOXB9, THRB, PKHD1, OR5B17, COX7C, FAM170B, KHDRBS3, POT1, ARMH3, ITGA1, TCERG1L, HEY2, EPHA5, NPBWR1, SIMC1, HIP1R, VEZF1, CHORDC1, LRFN2, XRCC5, USP45, RETREG1,
CEP41, ALDH4A1, CDADC1, PCYT1A, IMPG1, ANLN, RTN1, CXXC4, ROR1, ST8SIA4, MED27, GOLGA7, UBR3, NPHP3, ANAPC1, GCNT1, TRIQK, IPO11, SYF2, MYO1D, CCDC171, ERCC6L2, EBF4, PCDH20, TMTC2,
PNRC1, MEOX2, LRFN5, CEACAM18, NEK7, ZFHX3, ALG8, CRISPLD1, AGFG1, MSRA, ADA, RGS5, DLL1, RNF213, LINC02869, CYTL1, GALC, ST6GALNAC3, HNF4G, ADARB2, GCFC2, STK35, IRAK2, ATP2B1, ACOXL,
STK4, ASH1L, NDUFB4, TRPC7, PRRG2, LMO3, SP9, RYR2, GSC, ACADSB, INTS2, PIAS1, ADAD2, FGF20, ACSM4, NHSL1, SYT1, VTI1A, RGS6, MYCT1, TENT5A, MBNL2, ALX4, ARHGAP28, ASXL3,
ATP2A3, UBE2K, MVP, ZNF440, AFG3L2, PDS5B, LINC03041, BAG5, STMN2, SPATA13, ARHGAP44, SMG6, DOK5, OTULIN, ZNF37A, UBR2, NEDD4L, ACSL6, CDYL, TRMT44, PLA2G5, ACKR3, GALNT13, DNMT3L, SH2B3,
CRNKL1, AKAP12, ZEB1, GYPE, JAKMIP3, ETV1, CBLN1, FAT3, LORICRIN, CYP27C1, SMAD2, NR6A1, ITPRID1, ZSWIM5, GAN, PXDNL, CCDC85A, UBE2E3, INTS6, PHLDA1, PDE4D, AGL, EYA3, OLFM1, MSN,
NTSR1, TULP4, TGIF2LX, NPHS2, MACROD2, CASP4, KCNMA1, SSH2, NAV3, SDC3, GBX2, SPMIP10, ST8SIA6, MBNL3, ASAP2, OR4A47, CALN1, MED8, RPA4, CCN6, GUCA2B, CLVS1, DIRAS2, INSYN1, KATNIP,
ST3GAL1, SCN11A, KIT, NHLRC2, AMHR2, TMEM108, SRD5A3, OCM2, PRORP, GREB1L, AGTR2, IL1RN, LMBR1, PRNP, ACSF3, EN1, VPS13B, UBP1, COMMD3, ARPIN-AP3S2, CXCL13, NR1H4, TMEM131L, GPATCH2L, TJAP1,
TCF7, RPRD1A, TANC2, PLEKHM3, MYO10, SLC9C1, AFF2, CACNA1A, WDR70, SLIT3, SOX6, TAFA4, TRIM72, NCAPG2, NLRP2, KATNBL1, DSC3, UST, PRDM5, CD3E, GPR162, ULK2, SINHCAF, HRH1, VEZT,
CYLC2, CAP1, PROX1, INSR, DNAH5, SOD2, ATAT1, SMC2, UBE3D, NEK10, ANKRD26, SPRY2, NTN1, IGFN1, FSCN1, DDX18, TMTC1, NEO1, PLXNA2, LYN, GLRX5, CCDC144A, CST8, MPP7, CST7,
MMP2, CA1, SPACDR, C3orf38, LDAH, CRYL1, MC2R, COL6A6, RAB38, TMEM232, PEX5L, SLFN5, RARB, MID2, CADPS, TMEM64, ANAPC4, XPNPEP1, KCNN2, HTR2C, SV2C, CARTPT, LTA4H, GAD2, IFT80,
SOX9, ASPG, LRIG3, ASB7, APP, KIF20B, FAXC, TSGA10, GPR149, PRKG1, SDC2, CTNND2, GLRX, RNF212, GATA3, GCNT2, SMOC2, LEMD1, STPG4, WSCD1, GPR31, SLC60A1, HINT1, CDH12, NOTCH1,
ANXA3, CSTF2T, NSMCE3, PPARGC1B, CYFIP1, LHFPL3, KLHL13, SUCLG1, WDR5, FOCAD, ERVMER34-1, IGFBP3, ARFGEF1, SOSTDC1, AIPL1, CNGA2, OSBPL1A, ALB, TIAM2, PITPNB, PLA2G4C, SP3, PCLO, PLEKHH1, PTPRU,
VAC14, SSX1, MZT2A, CYYR1, GPHN, EED, RFPL4B, ABTB3, KPNA3, RBBP7, LCP2, HEMGN, NFE2L3, IFNA13, CPVL, ST8SIA3, MAP3K6, FAM107B, CCSER1, EEF2KMT, CWC22, SNRPA1, TSHZ3, HLCS, PALLD,
ZNF217, ZNF516, INO80, RNF150, IGF1, POU5F2, MAST1, FEM1C, RASSF2, C14orf180, SAMD5, HABP4, ZP1, LRP2, ACTR3B, DIRC3, PTPRB, MPC2, SGCD, ARID5B, NEDD4, CADPS2, LTBP1, SMIM13, ABCG2,
PCSK1, PRR5L, DAB2, CCDC57, ADRA2C, NUP50, PCDH19, NUDT12, FBXL17, PCNT, PPP2R2B, TUBB4A, AQR, IGF2BP2, APOL2, MS4A14, SAG, GIPC2, GLI2, MTRES1, DENND5A, BICRA, SLC11A1, MTMR10, TSC22D2,
HDAC7, ZNF730, C9orf72, SUPT3H, KLHL1, MED18, B3GALT1, PCDH18, RALA, AGBL4, NHLRC1, GULP1, CTNS, ERICH1, MAF, COX10, SOX17, IQCJ-SCHIP1, DLX5, CD1A, NRXN3, TDRD15, PIGK, CMTM8, ELMO1,
SLC38A2, PPAT, PHF14, KY, ARL9, CCNY, MTSS1, PELO, SHANK2, PIGZ, GARRE1, SYT9, SSTR5, MGLL, ARID1B, CNIH3, ARID4A, WNT10A, CERS6, GABRA1, ARRDC4, CARMIL1, CCDC40, IKZF2, GON4L,
PLAAT1, MDFIC, ARMC3, DDIT4L, CDK20, FREM3, ARIH2, HHAT, UGT8, AGA, TNFSF11, PDCD6IP, IGSF21, STK39, SFTPD, SLC24A2, HSPD1, CCNG1, FGD2, TIMCC, SWAP70, CACNA1I, ABHD18, SLITRK6, MTMR12,
PITPNC1, USP9X, ONECUT1, TYW1, IMMP2L, NRCAM, CES3, HNF1A, FAM47A, ZNF280B, PLK2, CAMSAP1, MUC5AC, XCL2, OSBPL10, PDCD1LG2, GNA14, TMEM44, RPL34, THOP1, THEM4, FZD4, LPAR4, WDR37, RBAK-RBAKDN,
ART1, GABRA5, RAB44, PAM, MBD5, GTF2F2, PRSS54, PTDSS1, FAM181B, RHBDD1, ZNF793, TINAG, CR1, PRDM6, GCC2, NSF, DLG5, HDAC4, VBP1, DISP3, FZD1, GJA1, CHRM3, RASAL2, HMCN1,
SPOCK1, CTLA4, EMB, TARS1, ITGB1, FKBP10, CAMTA1, YTHDF3, LCE5A, LYPLA2, ANKRD30A, GAB2, COL10A1, TTLL8, MAP2K7, CDKL1, CADM2, GJA8, KCNIP4, SH3RF3, COL22A1, STS, AGMO, AGBL1, CD2AP,
COL25A1, DLG1, FAM110A, RCOR1, ATP4B, VPS41, KCNH7, MAD1L1, FOXN3, AKAIN1, EPC1, ARHGAP15, LSMEM1, ZNF263, ATP5F1E, TTLL9, CHRNA7, CACNA2D3, MARCHF8, TMEM132E, NKAIN2, CCNT1, KLRB1, STARD4, ZCWPW2,
SMOX, MIR646HG, CYBC1, PSG5, MRPL48, MAP2, DPH6, SHROOM4, DYNC2H1, RBM47, CCDC160, TNFAIP8, TUBA3E, MAP9, MEGF8, CCDC179, KCNU1, SMG9, SLC1A1, MTRNR2L12, HUNK, TMEM143, TTF1, BPGM, TANC1,
POU3F4, RGS3, ZBTB20, DUXA, TUFT1, RASSF9, ZNF703, MARCHF1, SNAI2, GRIK2, RSPH14, KRT6B, IFTAP, RUNX1, PSMD5, CNTNAP5, PHF2, SP8, VCAN, PPIF, COG6, SIPA1L2, SEM1, CASP14, PCED1B,
IRX2, RAB18, XRRA1, RNF208, ATP10D, SNX18, SLC27A3, HROB, SEMA3D, LINC01619, TRIP4, XRN1, APCDD1, NEMP2, RAD17, CACHD1, PIEZO2, MAGEB16, CYP20A1, GPR52, SNCAIP, BEND2, SCN9A, SEMA6D, TSR2,
ARSF, PLEKHA2, FRAS1, PFDN4, CBY2, GPBP1, RUFY1, SLC25A51, KLLN, ACSL1, PKP4, DROSHA, B3GAT2, ADAMTS12, INSYN2A, KCNV1, NOS2, RNF149, SPIDR, TNNT3, EIF3H, NREP, TMEM176B, CPNE4, ACOT11,
DEPDC5, BLID, CALCRL, PRKCE, TRABD2B, RPS13, ABCC12, DPP6, H2BC21, PHF20, TBL1XR1, DOCK5, ZNF33B, ADAMTSL1, PTBP3, RNF144B, EVA1C, PHIP, TFEB, CHTOP, ABRA, CPM, PRL, NDOR1, TRPC4,
TTC7B, NISCH, RNF128, CCDC59, STPG2, OTUD4, AKR1E2, CAPN2, LMOD1, C14orf132, SLC20A1, ALDH8A1, C9, TMEM132B, ARAP3, ZFHX4, UNC93B1, BRD3, FOXD2, UNC5D, ATG7, ZFYVE27, EXOC4, DRD2, KCTD12,
CCNH, WRN, HLA-DRA, COMT, FILIP1, ANOS1, PPP2R2C, PDZRN4, GORASP2, INTS6L, RAP1B, PLEKHG1, GRIA4, CCDC198, SMIM20, C1orf87, PAQR8, PEAK1, NHLRC3, CDH2, SLFN14, SCP2D1-AS1, AEBP2, NMUR2, TWSG1,
BBS2, IMPG2, MINDY3, NAALADL2, OR4C12, RSPO1, FABP5, SLC22A2, RIF1, MEF2C, ATP8A2, STX18, ADORA1, RYR1, CT83, NTRK3, CHD2, DSCAML1, PRKD1, GNG4, ZHX2, IL1R1, SNX29, PTGES, NSUN2,
HS3ST3A1, DCBLD1, C21orf91, CHODL, SRCAP, RAB40A, PDP1, CST1, GHR, DCLK3, HSPB8, NUDT7, RALGAPB, FGD5, MAS1, PRDM11, RP1, MED4, SLC4A7, CCDC90B, IQGAP2, NRTN, RIPOR2, PRMT7, RAB3IP,
MATCAP2, LRP5L, SLC30A5, OR4S1, MYH10, HABP2, PLCL2, CCDC190, CDKN2B, LDLRAD4, IPMK, SLC67A1, CPEB4, TPR, NUDT10, FLVCR2, COL19A1, AR, CAMP, STRN, HIVEP2, CRISP3, LINC02906, NUP62CL, UPB1,
GRIK1, CLIC6, TF, CC2D1A, TMEM38B, LRRTM4, EPN2, OPLAH, RAPGEF2, BICD2, ZNF254, IPO8, CPN1, SLC35F3, FLRT3, TMEM33, ULK4, SYT16, KIAA2013, XIRP2, PHF21A, C4orf36, MARCKS, WDPCP, NPHP4,
ZNF529, SYNPO2, KLHL15, EXO1, RNGTT, AMY1C, KYAT1, GRM8, IL5, XCR1, SH3D19, NBEA, PRKAR1A, ZNF417, EEIG2, CCER1, C3orf70, RAB11FIP4, PAK6, GNAI1, KCNQ5, IKBKB, LTBP2, RERG, SORL1,
ZEB2, NCAM2, ZXDA, C8orf17, METTL15, OBSCN-AS1, DMD, HM13, PLCB1, ISX, ZNF473, TRAF1, PHF3, SEL1L, AKAP6, RBFOX3, GNPDA1, GDF7, CCDC12, NCAM1, MINAR1, EDC3, CRACR2A, ACSS2, PAX7,
DAAM1, TRIM67, PAX5, LAMA5, RRP1B, STAT3, RAB6B, PDGFRA, SPATA31E1, YIPF5, MTHFD1L, CSN1S1, ANO2, PLPP1, UBQLN4, RASEF, SERINC5, CHSY3, CAMK1D, TMEM164, MAST4, CSGALNACT2, HUWE1, POC5, ZNF385D,
AP1S3, OMA1, RANBP6, FLT1, SLCO2B1, CCN2, NDUFA10, MCCC1, DLG2, SLC10A7, SDK2, SALL3, SLC2A7, SPARC, SLITRK2, RUFY4, CENPI, PTCD3, TOR1B, TNFSF18, HMGCS1, NT5E, PRSS1, SRRM4, ATP8B4,
NCK1, ID4, CSNK1A1, RIMS4, ACACB, ZNF302, GRM3, NXPE3, ZNF343, HECTD4, NUTM2D, ARHGAP10, NECTIN2, PRR16, ROBO1, SPHKAP, CARD11, LYST, SLC10A2, RPL31, PAGE4, CBLN4, RELB, SYP, TAOK3,
ARL4C, PUS7L, NXF5, TCIM, VIPR2, IGSF5, PCDH8, PCBD1, RXFP1, CFAP54, FBXO38, WWC2, HESX1, NAMPT, RTN4R, KRABD5, CD83, EPB41L4A-AS2, THUMPD2, KL, FIG4, MAGEC3, ALK, CCDC27, NSMAF,
QDPR, ALG1L1P, ZNF829, TNRC18, NKD2, ETV5, GNAQ, RXFP4, HMHB1, AGTR1, APOL4, ADGRG2, PCDH15, CSF2RB, TEX10, CHD9, PLIN2, MGAT5, UFM1, ANKRD28, HSD11B1, CLDN11, SRCIN1, SERP2, C1GALT1,
EIF2S3, TBC1D1, HEY1, SLC22A15, STC1, ZNF644, LNPK, DOCK7, DTNBP1, SLC6A6, ZBTB46, FMR1, OXGR1, TCP11, DLEU7, KCNK2, ARL6IP6, C16orf95, TNFRSF13B, FTO, DNMT3A, LMO7DN, MTMR7, FLI1, MTUS2,
GRXCR1, SCAPER, SMARCA1, MAL, BCL6, EHD3, PLCG1, ANKRD65, TRIML1, FAM161A, NQO2, ANAPC10, SH3RF2, SERPINB4, TET2, MSL3, INHBA, USP33, ASRGL1, FAR2, TTC7A, WNK2, API5, SAMD7, VRK1,
NTF3, DUSP26, PRDM1, LHPP, INPP5F, KIAA1217, ZNF704, PSD2, UBXN7, OR10A6, PCGF3, MCF2L, RBPMS, MEDAG, SAMD12, FGF2, VIRMA, FAM222A, KCND2, ZNF236, MAD2L1, BBX, AKAP13, MYRIP, SGCZ,
COL12A1, MTRNR2L1, MS4A7, COL5A2, NSD1, G2E3, LRRC75A, PLA2G4A, NRP1, CTNNB1, HFE, GPR101, IQSEC1, JPH1, KERA, FRMPD4, DNAH11, SRBD1, LIN7A, CELF2, TKT, BICDL1, SH3BGRL, SHLD2, KIF21A,
MTCL3, UNC5C, KCNJ12, COX6A1P2, STAT4, EML6, HPSE2, LUZP1, ALOX12B, NDST1, LSP1, PRKCH, LAMA2, PTN, KRT76, CD300C, HAO1, WSB1, TRIM5, PASD1, PLCG2, ZSCAN25, PAPPA2, PCDHA10, RGPD4,
ABHD14A, CNTNAP4, NDUFAF2, PRR27, GABPA, LYZL2, TXNDC11, OSBPL9, TFB2M, FERD3L, FSTL1, GRIA1, VCX, FABP12, RFPL3, BFAR, NPAT, SLC44A2, EBF2, PELI2, CPEB2, C1orf94, LMCD1, NAV2, ACVR1C,
NHSL2, AKAP3, GLIS3, RAB12, MMADHC, ZFAND5, MDGA1, SORCS3, TSHZ1, HCN1, BST1, SLC25A38, NMNAT1, PDE5A, SBF2, HECW2, DNAJC6, CEP164, POU4F1, CCKBR, ITPR2, PDHA2, GPR75-ASB3, MYO18B, MBD2,
VWC2, PIK3C2G, TREML2, CYP11B1, FAT4, EGLN1, CALB1, PTBP2, LARGE1, NTRK2, MYO1G, MMP3, CPT1A, TRAT1, CAPG, PRSS12, IFT43, LINC02911, ERC1, EPHX4, VOPP1, CEACAM3, STAB2, ZNF594, PTPRM,
YEATS2, CYSLTR2, NPFFR2, KRTAP9-3, CDC73, CTAGE1, NPR3, SFRP2, PITX1, ZNF507, CD180, ETFDH, PPFIA2, TSPAN8, NAA30, FICD, KRABD4, BCOR, OCRL, RORA, NCOA1, C1orf53, EDA2R, ORC5, LRBA,
UTS2B, SNCA, HAAO, KCNK10, HGSNAT, PRICKLE1, ARX, PLCD3, NRG4, BCHE, EGLN3, BICD1

Gene list: High light scatter reticulocyte percentage 30290 raw
